microRNA set: GO0043097 pyrimidine nucleoside salvage
Species: Homo sapiens
Database: miEAA, miRWalk GO mature

microRNAs (15):
- hsa-miR-326
- hsa-miR-186-3p
- hsa-miR-193b-3p
- hsa-miR-148b-3p
- hsa-miR-128-3p
- hsa-miR-361-5p
- hsa-miR-215-5p
- hsa-miR-26b-5p
- hsa-miR-34a-5p
- hsa-let-7b-5p
- hsa-miR-103a-3p
- hsa-miR-335-5p
- hsa-let-7a-5p
- hsa-miR-192-5p
- hsa-miR-92a-3p
